Organism: Homo sapiens
Source: Harmonizome dataset CCLE Cell Line Gene Expression Profiles
Set type: cell line
Association: gene-cell line associations by differential expression of gene across cell lines
Measurement: gene expression by microarray

High expression (396):
FGF5, ITGA7, FLNC, HSPB6, EPG5, CCBE1, CTF1, NIPAL3, ANO10, PIP5K1C, KRTAP4-12, WNT5B, STOML1, ATP2B4, ADAMTSL1, GLIPR1, RGMB, GMNC, KCTD10, DNAJB4, DMPK, ADD1, MAPK3, HAS2, UACA,
SMTN, MXRA8, FMN1, LMOD1, MAP4, TPM2, CORO2B, SLC39A13, CORO1C, DCN, OSR1, LCE2B, PAMR1, TBX4, RTL8C, DHDDS, TRPV2, SEC31A, LTBP2, GAS6, SEMA7A, ACTR1A, FOXL1, SYNPO2, SFRP1,
DCTN1, KIF1C, CREB3, TSLIG3A, MAP2K3, PLA2G15, THY1, PLA2G5, PPP2R5B, GALNT5, ITGB1BP2, CLIP3, SEPTIN11, LTBP1, KRTAP1-1, PGM5, INMT, MVP, PLXNA3, QSOX1, ARSJ, FNDC9, TCTA, RAB3B, FBXL2,
NTF3, SAMD14, CCDC92, GBF1, PDE5A, TMEM47, HSPB3, KCNU1, PREPL, TMEM35A, ZFP36, PDCD1LG2, ARHGAP22, ANXA2P2, SLC4A4, TRAPPC1, SERINC1, CSDC2, WDR1, CSRP1, PITRM1, ANKRD34A, FST, MMP19, GALNT15,
HSPB7, MTCH2, NPR2, RAB11FIP5, MGAT1, MRGPRF, CPED1, ARF4, VAMP5, KRTAP1-5, TNFRSF10D, SERF2, HOXB-AS3, AP1M1, SYDE1, CITED2, PMM1, SOCS5, CAMK1G, WNT16, LOC100130938, KCNK2, SMPD1, KIF13A, CASS4,
GANC, ZYX, SNX19, MFGE8, NFASC, LCOR, SGIP1, SH2D5, CHPF2, SH3RF1, SLC12A4, AK5, CNN2, MAP1A, BTBD9, ECM1, CHRM2, TBC1D19, EHD2, LOC100506731, DUSP14, TMEM127, SYNPO2L, KIRREL3, F10,
SGCA, PRELP, DBN1, DDR2, EVA1B, TCF21, LAMA2, SSTR1, DRAP1, SLC17A5, ABHD12, KCNK6, ANXA2P1, F2RL2, ATOSB, ENPP1, LARP6, VAMP3, SAMD4A, GPR176, CLIC4, PCSK7, CTTNBP2NL, JCAD, TFE3,
CAMK2D, ACTG2, SH3BGRL3, STAM2, HDLBP, RBMS2, APH1B, DOK5, SERINC2, ADA2, DAB2, SGTB, SCFD2, TLN1, PLIN3, STX12, SLC8A1, ZHX3, KRTAP2-2, MR1, NEXN-AS1, RGN, NBR1, EHD1, SPOCD1,
ANXA2, PPARD, DPH3, PRICKLE1, ANKRD13A, MYPN, APOBEC3F, VCL, AQP1, P3H3, GALNT6, LRP1, HOXB5, C11orf24, SCN9A, ST6GALNAC6, PSMD9, PLEKHO2, KLC1, LRRC15, MPZL1, ADRA1D, HERC4, AOX1, PEA15,
ARHGAP1, CYP2U1, ZNF469, PLPP3, STAMBPL1, LPAR1, RRAS2, TPRG1L, FEM1C, BCL2L2, CYB5R3, OPTN, ATP8B1, RTN4, RAI14, COLGALT2, TSPYL1, KRTAP4-9, PTGER2, FKRP, NID2, SORBS3, TMEM234, TSPAN5, CDK15,
CYB5R1, ANAPC13, C8orf58, ADAMTS1, DSEL, COPG1, COPZ2, CNTNAP1, GYG1, MSTN, MYL9, DACT3, C11orf68, RER1, SGSH, TAGLN, FNDC4, CKAP4, HIF1AN, MARVELD1, POLR2L, SEC61A1, APPL2, SHROOM3, PRAF2,
TTPAL, MAP7D1, LOC100652768, SLC35G3, KDELR3, DLGAP4, ARMCX3, LRP10, FOXF2, LRRC41, NF2, ERCC2, CDC37, MYBL1, WNK4, CORIN, FOXD1, RNH1, SLC9A7, ZC3H11D, ABLIM3, CUTA, SEC24D, ENDOD1, VAMP4,
TNFSF4, PPP2R3A, SLC25A51, TNFSF12, ANXA6, ST20-AS1, NR3C2, TBXA2R, CENPT, COX7A1, NAV3, IGSF11-AS1, KRT33B, COL12A1, IGFBP4, LPP, F2R, GJD3, IRAG1, PARVA, SMURF2, INPP5A, AK1, GREM2, SGCD,
MAN2B2, NAGK, SPON2, NLRP10, PSG1, CTSC, GOSR2, STIMATE, PLCD1, HSPB2, CALU, SEC23A, EFEMP2, TBX5, LOC284933, PRPH2, FOLR3, LAMB2, ZBTB47, MXD4, PVR, LZTR1, DOCK7, SCARA3, DLC1,
MIR100HG, SCN8A, HCFC2, MYLK, VPS53, RHOC, AVEN, TNS1, ABHD5, GYS1, TPD52L2, KLF2, PKD2, COG1, MACIR, RNF41, ITGA5, GSG1, MSRB3, RRAGA, PFDN5, VAT1, CD248, RAB23, CPNE3,
FYCO1, PLAC9, XRCC4, LCE3D, DUSP1, LOC340017, SLC20A2, FOXF1, KIFBP, GPC1, PICALM, BDNF, CCND1, TMOD2, NABP1, KRT34, FXYD1, NUMB, SLC61A1, FAP, ZNF132

Low expression (606):
CEP95, CEP295, TUBD1, UNK, MBTD1, USP1, PILRB, LRRC63, FAM76B, PAXBP1, ZCCHC8, LOC283588, RSKR, POLG2, POLD3, PWWP3B, LOC100507424, YEATS4, AHSA2P, TOPBP1, APOC1P1, AFG3L1P, PHOSPHO2, ZBTB5, ESCO1,
PNN, TBC1D31, XRCC2, NBR2, METTL21C, LIN9, NT5C3A, OSGEPL1, NUP210L, LOC100505666, GEMIN2, ABHD3, FSAF1, RESF1, HMGB3P1, DKFZP586I1420, NKAIN2, SNHG10, DCP2, NR2C2AP, IGF2BP2-AS1, TTLL13, CNTRL, LEAP2, ZNF107,
ELF2, SART3, SNHG12, GIMAP7, TMEM86B, MS4A14, FLVCR1, CEP152, MTF2, DDX11, CCDC138, LOC100507600, LUC7L3, GUSB, USP37, HNRNPA2B1, SASS6, FANCL, HNRNPU, COIL, FLJ35816, SNORA61, PTPN4, LOC644656, CHD1,
CTCFL, SNHG7, DSCC1, WFDC5, CLTC-IT1, ZNF37BP, MIS12, PAXBP1-AS1, FLJ38717, SHMT1, LRRTM4, CHTF18, USP42, THAP9, PHF14, FBXO5, MCM8, PIK3C2B, RAD52, HAUS5, CTCF, SRSF11, TARDBP, CTDSPL2, SLC26A9,
SS18L1, HAL, RFC4, C2orf68, PNISR, PRIM1, SLTM, SMC1A, KCNK10, N4BP2, LOC284661, PHF10, CENPA, CDC7, FANCG, SMC4, TOP2A, PJVK, PAXIP1, TTF1, KNOP1, GGCT, DACH1, CNNM3, ZNF638,
LOC100506388, NSUN6, REV1, SPTBN2, NUP85, MCM6, KHDC4, OIP5, BLM, CASP8AP2, BLTP3A, E2F1, SPEN, CEBPZ, MTBP, SAPCD2, SPEN-AS1, SEPTIN7P2, NPAT, SNHG1, ITGB3BP, PPIG, TIMELESS, CPAP, MIR17HG,
NUP107, NUP160, FAM117B, RLF, MYBL2, NUSAP1, LYAR, KIF14, IL3, ASTE1, CDK1, GRM1, EQTN, E2F8, AMY2B, EMSY, BRCA1, KIFC1, NRF1, HMGCS1, FAM209A, SMC3, THOC1, MIS18BP1, CCDC59,
SNORD104, HPCAL4, SALL3, CYP27B1, PM20D1, PPIL3, DCLRE1C, CDCA5, RBAK, RAD51AP1, THOC6, RMND5A, DBF4, TRIT1, ASF1B, TMPO, PLK4, NUP35, BRSK2, RBM27, ZNF891, RAD17, METTL18, CCDC18, RAD54L,
KNTC1, RBM39, CENPK, BUB1B, PKMYT1, UBN2, MND1, NXT1, DEPDC1B, CEP85, DSN1, MUTYH, CLK2, CENPQ, SCD, MBD4, TFAM, TGS1, CREBZF, IQCB1, TTK, RSRC2, FHL5, CHKA, PPWD1,
CENPC, RMI1, DHRS13, MIS18A, HCG27, HTR3B, LOC283038, NUF2, HELLS, LOC146513, GMNN, PDE3A, HAT1, TROAP, ITIH6, UBN1, LOC100288637, RIF1, MCM9, NEK8, CEBPG, MED30, EED, CEP192, GINS1,
EZH2, TOP3A, LOC644135, UBD, FLJ45513, SLC26A6, FNBP4, ATP6V0D2, NDC80, NAA40, NCAPG, FANCD2, FAM81B, RSRC1, CCDC150, ABHD1, MTIF2, ARID2, DDX46, DDX39A, CALML4, SNORA25, TJP3, VCPKMT, ASAP1-IT1,
DCAF16, PAN2, RBL1, KRTAP8-1, CDC25C, NCAPD2, SLC3A2, MCM7, LOC100131564, RBBP6, FAM209B, BRD8, RBM12B, HMGCR, RFC5, NUP54, PRPF38A, POU3F4, ASPM, STIL, ETV3, ZGRF1, ORC6, SHISA8, H4C3,
SH2B2, NEK2, ZC3H8, KAT2A, LMNB1, POLQ, ZNF124, FBXL14, EXOSC8, OFD1, CCNL1, FGF12, CCDC66, RAPGEFL1, KISS1R, HNRNPR, BRWD3, CHAF1A, ZNF7, RECQL4, POLD1, NKRF, GTSE1, ATAD2, SFSWAP,
H2AZ1, SNHG20, MDM4, ZCCHC10, H4C13, TMEM223, TXNDC16, SLC25A36, RCC2, NASP, WDR53, ZNRF2, CCNB2, TAF1A, TAF5, AGPAT5, METTL17, LOC100506302, CATSPERG, AP1AR, PALB2, KNL1, CCNF, ATL2, DNAJC3-DT,
CBX3, MYO19, CNBD1, CHAF1B, SUV39H2, POC5, SLC6A1, TAF1D, ZNF221, BCO2, ING1, EBLN2, LTB4R, MCM2, SGO1, CDKN1B, TCF20, YY1, RASGEF1B, ZNF789, NUCKS1, ANKHD1, GNAL, KIF2C, TMEM209,
BRCA2, CENPM, EFCAB7, NOL11, TSEN54, AURKB, CKAP2L, RFC3, RSPH4A, THAP11, TRIM52, ARHGEF39, POLE, ZNF367, CFAP44, SNRNP200, SETDB1, ESCO2, KDM3A, CSPP1, CHRNA5, ELOA2, SGO2, TMEM97, HROB,
PASK, SLC17A2, DTL, RNF144A, UBA2, EBAG9, TADA1, CD1D, SFI1, HMMR, DCLRE1A, NCAPH, CDC45, NFATC3, CWC22, EFCAB13, ACSM1, ZBTB14, KRTAP13-1, PNPT1, FEN1, CENPF, SLC17A7, DEK, STRBP,
ZNF507, HSPBAP1, ARL11, TM4SF20, NEIL3, AQP4-AS1, KIF15, MAD2L1, RBM26, TMEM79, HJURP, PYY2, UPF3B, FANCI, AASDH, FANCA, TBX15, HMGB1, RBMX, ORC1, SLC37A4, HAUS3, ZNF267, KIF11, SF3B1,
SIGLEC17P, MLIP, PCNA, SPAG5, SMOC2, PIM1, ADAM17, INTS2, CEP131, BORA, CHD7, RAD21, CCNL2, ZNF518A, POLE2, FANCB, HASPIN, SAXO6, AKAP1, PPY, SLC24A2, KCNA5, CDT1, PRR11, CCNA2,
CDC6, METTL21A, LOC100287896, MRE11, PARP2, ZNF184, NOP58, FBXO45, SRRM2, BCL2L11, CA10, CCDC77, PIGC, LOC285000, AUNIP, RPA3, SLX4IP, TAF1C, IZUMO1, TPD52, HAUS8, PRPF19, ODR4, SFMBT1, HES5,
SPIRE2, ZNF26, PABPC1L, DDX55, FOXP1-IT1, CREB3L4, KCP, BLZF1, SMC2, POLR2H, ANKZF1, U2SURP, LUC7L2, ANKRD13B, TOGARAM2, CDC20, C19orf48P, RPS6KA5, GEN1, RNF168, TACC3, KANSL1, NKTR, ZNF200, TCERG1L,
EXO1, DLGAP5, PTGES3, ZBTB8B, LOC100506289, ZNF692, MCM4, MCM10, CATSPERB, NUDCD2, UBE2T, MCMBP, PCLAF, LAX1, USP54, SLF1, TPRKB, CCDC33, U2AF1, GNRH1, RACGAP1, AMDHD1, TMEM164, KRR1, SAMD15,
GPR61, IFRD1, BARD1, TEDC1, INSM1, POT1, ACTR5, WDR64, ANKRD10, SLC25A13, HMGB2, LRRC4C, AFMID, LOC253044, FRAT1, DENND4B, TRAIP, ANKRD30A, MSH2, MTRFR, KIF4A, RPS6KA1, HS6ST3, FASTKD1, ZNF92,
KANSL3, SCAF11, PSMA3-AS1, SPC25, ICE1, LSM14B, IQCF3, TIGD5, FMR1, HAGLR, MCM3AP-AS1, RCC1, AHCTF1, HMGB3, MTPAP, PIGX, ATAD5, SLC25A34, PCBP3, JAKMIP1, MCM3, MXD3, GPSM2, H2AC15, RAD51,
MAB21L2, ZNF700, PAGR1, PIK3R5, DDX31, CCDC15

Set: DM3
cell line derived from pleura (Cancer Cell Line Encyclopedia)
